Transcription factor: Cebpz (CCAAT/enhancer binding protein zeta)
Species: Mus musculus
Database: TFLink, small- and large-scale evidence

Targets (1):
- Hspa1b (heat shock protein family A (Hsp70) member 1B)
